Organism: Homo sapiens
Source: DIANA-TarBase v9

Targets supported by HITS-CLIP (14):
CA2, ATP6V1A, CD164, ALDH6A1, CLSTN3, FSCN1, MTMR1, ATP9A, TAOK1, LIFR, OGT, SESN1, GIMAP4, DNAJC7

Targets supported by PAR-CLIP (8):
VCL, IL6ST, KDM5A, KIF20B, CSDE1, LRRC73, EOGT, VAMP2

Targets supported by PAR-CLIP, qCLASH (1):
IER3

Targets supported by qCLASH (7):
AKAP12 SAMM50 SF3B3 HOXD1 SLC38A2 MT-ATP6 ENSG00000267360

microRNA: hsa-miR-4485-3p
